Organism: Homo sapiens
Source: Human Phenotype Ontology gene annotations

Genes with this phenotype in their diseases (10):
- SLC35A2 (solute carrier family 35 member A2): SLC35A2-CDG (ORPHA:356961, very rare)
- THRB (thyroid hormone receptor beta): Resistance to thyroid hormone due to a mutation in thyroid hormone receptor beta (ORPHA:566243, occasional); thyroid hormone resistance, generalized, autosomal dominant (OMIM:188570, 2/2)
- DUOX2 (dual oxidase 2): Genetic transient congenital hypothyroidism (ORPHA:226316, frequent)
- PAX8 (paired box 8): hypothyroidism, congenital, nongoitrous, 2 (OMIM:218700, 1/2)
- SLC26A4 (solute carrier family 26 member 4): Pendred syndrome (OMIM:274600, 11/14)
- GLIS3 (GLIS family zinc finger 3): neonatal diabetes mellitus with congenital hypothyroidism (OMIM:610199, 3/3)
- GeneID:136932118: congenital nongoitrous hypothyroidism 3 (OMIM:609893, 13/13)
- KCNJ10 (potassium inwardly rectifying channel subfamily J member 10): Pendred syndrome (OMIM:274600, 11/14)
- FOXI1 (forkhead box I1): Pendred syndrome (OMIM:274600, 11/14)
- TSHR (thyroid stimulating hormone receptor): familial hyperthyroidism due to mutations in TSH receptor (OMIM:609152, 1/1); Hypothyroidism due to TSH receptor mutations (ORPHA:90673, frequent)

Phenotype: Elevated circulating thyroglobulin concentration
The concentration of thyroglobulin in the blood circulation is above the upper limit of normal.
Identifier: HP:0025484
Synonyms: Elevated thyroglobulin concentration; Elevated thyroglobulin level; Elevated thyroglobulin level in blood; Increased circulating thyroglobulin level; Increased thyroglobulin concentration; Increased thyroglobulin level
Parent terms: is a Abnormal circulating thyroglobulin concentration
